# ZCCHC14

Organism: Homo sapiens
Source: miEAA, miRTarBase mature

microRNAs (51):
- hsa-miR-103a-3p
- hsa-miR-107
- hsa-miR-1180-3p
- hsa-miR-1224-5p
- hsa-miR-1283
- hsa-miR-1301-3p
- hsa-miR-130b-3p
- hsa-miR-142-3p
- hsa-miR-153-3p
- hsa-miR-15b-5p
- hsa-miR-19b-3p
- hsa-miR-20a-3p
- hsa-miR-218-5p
- hsa-miR-24-3p
- hsa-miR-3158-3p
- hsa-miR-3163
- hsa-miR-3190-3p
- hsa-miR-33a-5p
- hsa-miR-33b-5p
- hsa-miR-3674
- hsa-miR-3681-5p
- hsa-miR-377-3p
- hsa-miR-382-5p
- hsa-miR-3944-5p
- hsa-miR-4272
- hsa-miR-432-5p
- hsa-miR-4437
- hsa-miR-4446-3p
- hsa-miR-448
- hsa-miR-4662a-3p
- hsa-miR-4751
- hsa-miR-493-3p
- hsa-miR-5004-5p
- hsa-miR-5088-5p
- hsa-miR-5196-3p
- hsa-miR-520d-5p
- hsa-miR-524-5p
- hsa-miR-544a
- hsa-miR-5571-5p
- hsa-miR-5589-3p
- hsa-miR-5680
- hsa-miR-579-3p
- hsa-miR-6073
- hsa-miR-6077
- hsa-miR-664b-3p
- hsa-miR-6849-5p
- hsa-miR-6863
- hsa-miR-7-5p
- hsa-miR-744-5p
- hsa-miR-891a-3p
- hsa-miR-93-5p
